# nuclear type mitochondrial complex I deficiency 12

Organism: Mus musculus
Source: Alliance of Genome Resources disease annotations
Evidence codes: IEA electronic annotation

A nuclear type mitochondrial complex I deficiency that has material basis in hemizygous mutation in the NDUFA1 gene on chromosome Xq24.

Associated genes (1):
- Ndufa1 (NADH:ubiquinone oxidoreductase subunit A1): implicated via orthology, IEA based on NDUFA1 (Hsa)

Identifier: DOID:0112099
Synonyms: MC1DN12
Parent terms: is a X-linked recessive disease; is a nuclear type mitochondrial complex I deficiency
